# WHSC1

Organism: Homo sapiens
Source: Enrichr library huMAP
Set type: proteins that physically interact with the named protein or belong to its complex
Resource: http://proteincomplexes.org/

Genes (34):
CCDC137 DDX24 DDX27 DDX31 DDX56 DHX30 DKC1 EBNA1BP2 FTSJ3 FYTTD1 GNL3 GTPBP4 GZF1 IMP3 LLPH LYAR MYBBP1A MYEF2 NIP7 NOC3L NOP53 NSA2 PES1 RBM28 REXO4
RPF2 RPL26 RPL7L1 RRP8 RRS1 STAU2 TENT4B ZC3HAV1 ZNF771
